# Gtr1-Gtr2 GTPase complex

Organism: Mus musculus
Source: Gene Ontology annotations
Aspect: cellular component
Evidence codes: IBA biological aspect of ancestor; IEA electronic annotation; ISO sequence orthology

A heterodimer GTPase complex. In S. cerevisiae, this complex contains Gtr1p and Gtr2p proteins.

Genes annotated directly: part of, IBA; IEA; ISO (4):
- Rraga (Ras-related GTP binding A)
- Rragb (Ras-related GTP binding B)
- Rragc (Ras-related GTP binding C)
- Rragd (Ras-related GTP binding D)

Identifier: GO:1990131
Parent terms: is a GTPase complex
